synchronization calcium signal defective pharynx
Caenorhabditis elegans, WormBase phenotype annotations

Calcium spikes lack synchrony in the musculature of the corpus and the terminal bulb as seen in control.

Identifier: WBPhenotype:0001196
Parent terms: is a calcium signaling in pharynx variant

Genes whose perturbation gives this phenotype (1):
- vav-1 (Protein vav;Protein vav-1): (allele) WBPaper00026850
